phosphatidylserine exposure on blood platelet (GO:0097045)
Mus musculus, miEAA, GO Annotations indirect mature

microRNAs (2):
mmu-miR-190a-5p, mmu-miR-541-5p
